Organism: Mus musculus
Source: Alliance of Genome Resources curated wild-type expression
Aspect: anatomical structure

Genes expressed here (22):
- Adam11 (a disintegrin and metallopeptidase domain 11): (TS28, RNA in situ) PMID:12088751
- Adcy1 (adenylate cyclase 1): (TS28, RNA in situ) PMID:15844169
- Adcy8 (adenylate cyclase 8): (TS28, RNA in situ) PMID:15844169
- Adgrl1 (adhesion G protein-coupled receptor L1): (TS28, RNA in situ) PMID:28018171; (TS28, immunohistochemistry) PMID:28018171
- Cadps (Ca2+-dependent secretion activator): (TS28, immunohistochemistry) PMID:16506193
- Cadps2 (Ca2+-dependent activator protein for secretion 2): (TS28, immunohistochemistry) PMID:16506193
- Cbln1 (cerebellin 1 precursor protein): (TS28, RNA in situ) PMID:16930405
- Cntn5 (contactin 5): (TS28, RNA in situ) PMID:28346043; (TS28, immunohistochemistry) PMID:28346043
- Cntn6 (contactin 6): (TS28, RNA in situ) PMID:28018171; (TS28, immunohistochemistry) PMID:28018171
- Epha5 (Eph receptor A5): (TS28, knock-in reporter) PMID:19326470
- Epha7 (Eph receptor A7): (TS27, immunohistochemistry) PMID:10640695
- Gpr155 (G protein-coupled receptor 155): (TS28, RNA in situ) PMID:20537985
- Lsamp (limbic system-associated membrane protein): (TS28, RNA in situ) PMID:24633737
- Ntm (neurotrimin): (TS28, RNA in situ) PMID:34599206
- Opcml (opioid binding protein/cell adhesion molecule-like): (TS28, RNA in situ) PMID:34599206
- Prox1 (prospero homeobox 1): (TS28, RNA in situ) PMID:17117441
- Slc29a4 (solute carrier family 29 (nucleoside transporters), member 4): (TS28, immunohistochemistry) PMID:17408864
- Sorcs2 (sortilin-related VPS10 domain containing receptor 2): (TS28, RNA in situ) PMID:24715575
- Timeless (timeless circadian clock 1): (TS28, RNA in situ) PMID:12875843
- Tipin (timeless interacting protein): (TS28, RNA in situ) PMID:12875843
- Tspan5 (tetraspanin 5): (TS28, RNA in situ) PMID:11472858
- Uqcc1 (ubiquinol-cytochrome c reductase complex assembly factor 1): (TS28, RNA in situ) PMID:11118897

Structure: anterior ventral thalamic nucleus
Identifier: EMAPA:35133
Parent terms: is a thalamic nucleus; part of anterior thalamic group
